Organism: Rattus norvegicus
Source: Rat Genome Database disease ontology annotations
Evidence codes: ISO sequence orthology

Genes annotated directly (1):
- Nbas (NBAS subunit of NRZ tethering complex): ISO from OMIM; ISO from ClinVar PMID:16199547

Disease: Short Stature, Optic Nerve Atrophy, and Pelger-Huet Anomaly
Identifier: DOID:9002596
Synonyms: SHORT STATURE-OPTIC ATROPHY-PELGER-HUËT ANOMALY SYNDROME; SOPH
Parent terms: is a optic nerve disease; is a Growth Disorders; is a Pelger-Huet anomaly
